carnitine O-octanoyltransferase activity
Sus scrofa, Gene Ontology annotations

Catalysis of the reaction: (R)-carnitine + octanoyl-CoA = CoA + O-octanoyl-(R)-carnitine.

Identifier: GO:0008458
Parent terms: is a carnitine O-acyltransferase activity
Aspect: molecular function
Evidence codes: IBA biological aspect of ancestor; IEA electronic annotation

Genes annotated directly (2):
- CRAT (carnitine O-acetyltransferase): enables, IEA
- CROT (carnitine O-octanoyltransferase): enables, IEA; IBA
